# nuclear glucocorticoid receptor activity

Organism: Canis lupus familiaris
Source: Gene Ontology annotations
Aspect: molecular function
Evidence codes: IEA electronic annotation

A nuclear receptor activity regulated by glucocorticoid binding and modulating the transcription of specific gene sets transcribed by RNA polymerase II.

Genes annotated directly (1):
- NR3C1 (nuclear receptor subfamily 3 group C member 1): enables, IEA

Identifier: GO:0004883
Parent terms: is a nuclear steroid receptor activity
